Kinase: MERTK (MER proto-oncogene, tyrosine kinase)
Organism: Homo sapiens
Source: KEA3, PTMsigDB library
Content: substrates from PTMsigDB

Substrates (5):
AKT1, MERTK, STAT3, STAT5A, STAT5B
